Organism: Mus musculus
Source: Rat Genome Database disease ontology annotations
Evidence codes: IAGP association of genotype and phenotype; ISO sequence orthology

Genes annotated directly (3):
- Aire (autoimmune regulator): IAGP from MouseDO; ISO from CTD; ISO from OMIM; 1 more
- Gh (growth hormone): ISO PMID:22506635
- Ghrh (growth hormone releasing hormone): ISO PMID:22506635

Disease: autoimmune polyendocrine syndrome type 1
An autoimmune polyendocrine syndrome that is inherited in an autosomal recessive fashion, which is characterized by abnormal functioning of the immune system that causes auto-reactivity against endocrine organs.
Identifier: DOID:0050167
Synonyms: APS1; APS I; APS type 1; autoimmune polyendocrine syndrome type I, with or without reversible metaphyseal dysplasia; autoimmune polyendocrinopathy-candidiasis-ectodermal dystrophy; autoimmune polyendocrinopathy syndrome type 1
Parent terms: is a autoimmune polyendocrine syndrome
